Organism: Homo sapiens
Source: Enrichr library Reactome 2022
Set type: genes taking part in a curated pathway
Resource: https://reactome.org/download-data

Genes (114):
ABL1 ABRAXAS1 ARTN ATM ATRIP BABAM1 BABAM2 BARD1 BLM BRCA1 BRCA2 BRCC3 BRIP1 CCNA1 CCNA2 CDK2 CHEK1 CLSPN DNA2 EME1 EME2 ERCC1 ERCC4 EXO1 GEN1
H2AX H2BC1 H2BC11 H2BC12 H2BC12L H2BC13 H2BC14 H2BC15 H2BC17 H2BC21 H2BC26 H2BC3 H2BC4 H2BC5 H2BC9 H3-4 H4C15 HERC2 HUS1 KAT5 MDC1 MRE11 MUS81 NSD2 PALB2
PCNA PIAS4 POLD1 POLD2 POLD3 POLD4 POLE POLE2 POLE3 POLE4 POLH POLK POLR1A POLR1B PPP4C PPP4R2 RAD17 RAD50 RAD51 RAD51AP1 RAD51B RAD51C RAD51D RAD52 RAD9A
RAD9B RBBP8 RFC2 RFC3 RFC4 RFC5 RHNO1 RMI1 RMI2 RNF168 RNF4 RNF8 RPA3 RPS27A RRAD RTEL1 SEM1 SERPINA2 SIRT6 SLC19A1 SLX1A SLX4 SPIDR SUMO2 TIMELESS
TIPIN TOP3A TOPBP1 TP53BP1 UBA52 UBB UBC UBE2I UBE2N UBE2V2 UIMC1 WRN XRCC2 XRCC3

Gene set: HDR Thru Homologous Recombination (HRR) Or Single Strand Annealing (SSA) R-HSA-5693567
